Organism: Rattus norvegicus
Source: miEAA, miRWalk GO mature

microRNAs (1):
rno-miR-145-5p

microRNA set: GO0042743 hydrogen peroxide metabolic process
